# ZNF337 (zinc finger protein 337)

Organism: Homo sapiens
Source: ChEA3 tissue library, osteoblast
Content: genes co-expressed with the factor in samples of this tissue

Co-expressed genes (300):
INTS3, POGZ, WSB1, TTLL3, STX16, FHIP1B, ANKZF1, APBB3, ZNF862, CLK2, CRMP1, MZF1, ADCY6, CCNL2, ZNF767P, ADAMTS13, ACAD11, RBM5, SEC31B, AHSA2P, SMARCD3, RP4-800G7.2, GPR173, ULK1, PRSS53,
DCAF5, RHBDL1, ZNF404, ZNF577, ABCA2, CSAD, EZH1, ZNF251, KIAA0753, GABBR1, LENG8, MAN2C1, TUBG2, BTBD19, MTMR11, NPIPA1, DMTF1, RBM33, AP1G2, DCAF8, TM9SF4, TRIM52, NRBP2, PLXNB3, CCDC191,
ZNF692, PNISR, OGT, RABL2A, MBD6, RNPC3, HSF4, LDLRAD2, NCSTN, PLXNA3, MST1, FAM219B, NSUN5P1, VAMP1, ZNF117, LCAT, PDCD6IP, PIGG, TBC1D3L, AGAP5, ZNF160, KHNYN, ZNF514, SUPT7L, CFAP44,
GOLGA8N, NPR2, ASIC3, GOLGA8B, STK36, NISCH, SLC12A4, TRIM66, TUBGCP6, PAN2, MSL1, KIAA0319L, RP11-949J7.8, TNK2, ZNF248, IDUA, RSRP1, RP11-384K6.6, MUC1, HOOK2, PKD1, YJEFN3, RP11-419C5.2, NXF1, PTPRM,
AGAP6, LTB4R, PHLDB1, GSDMB, GTF2IP12, PABPC1L, RP11-793H13.10, NBPF12, FAM193B, RP11-1212A22.4, PHYKPL, INHA, RPL32P3, GCNA, TBC1D3B, KDM4B, RP13-104F24.1, CMYA5, EDA2R, PKD1P6, PILRB, PLAGL1, ZMIZ2, ZNF182, PLXNB2,
EP400P1, SFXN3, SPPL2B, VPS39, HERC2P2, ZNF83, MATCAP1, CLDN12, RUNX1, ACAP3, CD27, CICP14, LPAR2, GLI4, ZNF224, AF011889.5, EVC, RP5-966M1.6, RBM6, PPP4R1L, FAM156A, ZNF783, CRIPAK, SRSF11, RHBDF1,
IL18BP, DIP2A, SAXO4, CACNB1, IQSEC1, WASH5P, AC138969.4, KCTD7, NEIL1, ACAD10, MBD1, NPEPPS, ABCC5, SLC16A8, IDS, GDPD3, TTC17, SRRM2, MICALL2, ZNF211, CAMTA2, MAPK8IP3, GLG1, EME2, MMP25,
GOLGA1, ASAP2, LUC7L, DTX3, TMEM63A, ZNF841, PPIEL, DENND6B, SPIN3, NBPF15, NBPF11, NHLRC3, MST1P2, D2HGDH, CREBZF, PRMT2, CALCOCO1, RNF215, CH17-5A7.1, TBC1D20, IKBKB, SLC23A3, ECHDC2, ACIN1, LTB4R2,
TMEM175, USP35, RECQL5, S100A1, SGSM2, TMEM8B, NPDC1, ACADVL, BAZ2A, NDST2, PPIP5K1, TMEM198B, ZNF276, MAST3, KDM2A, FNBP4, KLC1, AJM1, MAN2A2, GTF2IP20, CLDN15, TTC14, UBAP1L, DMPK, STAG3,
KHDC4, CATSPERH, ITFG1, SPG7, CD46, ZNF528, SLC26A10P, HERC2P9, TAFAZZIN, KIFC2, ZFC3H1, HCN3, SYNGAP1, CRYGS, LAT, HDAC10, PHKA2, PARP6, ARPC4-TTLL3, SLC25A27, BEST4, UBE2G2, RP11-488L18.4, GRIPAP1, RP11-1212A22.1,
CALML6, MARCHF6, PHF21A, CDK5RAP3, TEPSIN, ZSCAN18, POLR1HASP, RP4-583P15.15, FYRD1, GBA2, RABL2B, AP000347.2, MAST2, GNB3, NBPF8, RGL4, STAG3L2, ZNF432, PRPF40B, SEC61A2, SRSF5, PRPF39, MEGF6, ZNF135, TTC31,
NPIPB5, TMPRSS9, AGAP4, RP11-927P21.5, RP13-104F24.3, ITIH4, CDC42BPB, GOLGA6L5P, GOLGA8A, AGAP9, IZUMO4, TMEM234, RP11-274B21.4, SUGP2, LHX4, SLC9A3, SCAND2P, GOLGA8J, NPIPB4, CDK3, PJVK, POMT1, RP11-49C9.2, RBM39, TEN1-CDK3
